Gene list: Griscelli syndrome type 2
Species: Homo sapiens
Database: Enrichr library Rare Diseases AutoRIF ARCHS4 Predictions
Set type: genes associated with a disease
Resource: https://amp.pharm.mssm.edu/geneshot/

Genes (200):
ABCA7, ABTB1, AC018755.18, ACSL1, ADAM8, ADCY7, ADGRE2, ADGRE3, ADGRE5, ADGRG3, AKNA, ALOX5, AOAH, AP5B1, APBB1IP, APOBEC3A, APOBR, AQP9, ARAP1, ARHGAP25, ARHGAP27, ARHGAP30, ARHGAP4, ARHGAP45, ARHGAP9,
ARHGEF1, ARRB2, ATG16L2, BCL6, C5AR1, CCDC88B, CCR3, CD300LB, CD53, CDC42SE1, CEACAM3, CFP, CHST15, CLEC4E, CLEC7A, CORO1A, CPPED1, CSF2RB, CSF3R, CSK, CTSS, CXCR1, CXCR2, CYTH1, CYTH4,
DOCK2, DOCK8, DOK3, DPEP2, DYSF, EFHD2, EHBP1L1, ELF4, EVI2B, FCGR3A, FFAR2, FGD3, FGL2, FGR, FMNL1, FPR1, FPR2, FRAT1, GBP2, GLT1D1, GMIP, GPSM3, GRK2, GRK6, HCK,
HCLS1, HK3, HLA-A, HLA-B, HLA-C, HLA-E, HRH2, ICAM3, IL10RA, IL17RA, IL6R, IRF1, ITGAM, ITGAX, ITM2B, JAML, LAPTM5, LCP1, LCP2, LILRA1, LILRA2, LILRA6, LILRB2, LILRB3, LITAF,
LRCH4, LRRC25, LSP1, LYN, MEFV, MMP25, MNDA, MOB3A, MPEG1, MSRB1, MX2, MXD1, MYD88, MYO1F, NADK, NAMPT, NBEAL2, NCF1, NCF1B, NCF1C, NCF2, NCF4, NFAM1, NIBAN1, NLRC4,
NLRC5, NOD2, OSCAR, P2RY13, PIK3CD, PIK3R5, PILRA, PLBD1, PLCB2, PLXNC1, PPM1M, PPP1R18, PREX1, PRKCD, PROK2, PSTPIP1, PTAFR, PTK2B, PTPN6, PTPRC, R3HDM4, RAC2, RASGRP4, RASSF2, RASSF5,
RGS14, RHOG, RIN3, RIPOR2, RNF149, RNF166, RPS6KA1, SBNO2, SECTM1, SELPLG, SH3BP1, SHKBP1, SIGLEC14, SIGLEC5, SIGLEC9, SIPA1, SIRPB1, SIRPB2, SLC12A9, SMAP2, SPI1, SSH2, STAT5B, STAT6, STK40,
SUN2, TAP1, TCIRG1, TGFB1, THEMIS2, TLR1, TLR2, TLR4, TLR8, TMEM71, TNFRSF10C, TNFRSF14, TNFRSF1B, TRAPPC14, TREM1, TREML2, TRIM25, VASP, VNN2, VSIR, WAS, WIPF1, XPO6, YPEL3, ZDHHC18
